ZNF561 (zinc finger protein 561)
Homo sapiens, ChEA3, Enrichr query co-occurrence library

Content: the 300 genes that most often appear with the factor in gene lists submitted for enrichment analysis

Co-occurring genes (298):
NCOA3 EGR1 MDM2 PLK2 BTG2 BHLHE40 CDKN1A ZMAT3 PDPK1 TP53INP1 LRIG1 FEM1C HHAT AURKB ZNF426 GADD45A CHD9 PXDN ZNF562 FASN RRM2B GNPDA1 MLF2 LCOR PMAIP1
GDF15 TRAF3 TNFRSF10B COLEC11 POLR1B PTP4A1 RFX7 MELTF ENC1 KLHL24 TIGAR ZNF195 SESN1 ZNF627 FADS1 PHLDA3 DDIT4 HOOK2 SESN2 POLR1G CFLAR RPS27L SMAD5 ZKSCAN1 CTDSP2
PGF FOS FOSL1 HSPA4L RAP2B PIK3R1 SRCAP CCNG1 SLC38A2 LIMA1 VEGFA ATOSA ITM2C ZNF260 ZNF33A MAP3K1 PANK1 FHL2 KDM5B REV3L LDLR TPM1 FRMD6 TNFRSF10D SERPINB8
FAT1 ATXN3 KLF6 ZNF655 TM7SF3 DHX8 CPEB4 ZNF266 ATF3 NFIB JUN MKNK2 CMBL ZNF91 MIMS2 XPC FDXR SPRED1 ZEB1 ZNF254 NIPAL3 APAF1 PPM1D KMT2A ARHGAP42
SMIM29 ZNF227 H2BC5 ZNF440 EPRS1 BLOC1S2 ZNF33B FOXN2 STX6 DPY19L4 PBRM1 TBL1XR1 DST PLK3 AEN PKN1 FGFR1 LPP ZNF708 SERPINE1 ASCC3 IER3 TP53I3 TRAF4 ZNF638
ZFP90 TCF12 ACTA2 ZNF121 BAZ2B TIPARP SMG1 TOB1 ARRDC3 DUSP5 BBC3 PIGU ID3 CPEB2 PHIP ZNF772 ZNF644 HNRNPU NCOA7 NRIP1 CD44 KDM4B MAP4K4 THBS1 FBXW7
TXNIP CCND1 CYFIP2 MYC ORAI3 SMAD3 DRAM1 PPP4R3A VCAN FANCA ABCA1 HOOK1 ACER2 BAX LYSMD3 TRIB1 FGD4 GPCPD1 DYRK2 KCTD12 LRATD2 ANKRD12 POLQ ZNF431 TMT1A
ISYNA1 CCNT2 ELK4 JAG1 FOSL2 SOX4 MYLK BRWD1 ZNF641 ZNF302 EFNA2 MBNL1 ISCU TMEM106B TEAD1 PRDM1 DDIT3 OSER1 ZFP36L1 FCHO2 EIF4A2 SATB1 ZNF680 ITGA6 CCN1
IFNGR1 PHLDA1 APPBP2 ANKRA2 ZNF616 GASK1B MBD1 NFAT5 DLEC1 IRF2BP2 POPDC1 TAOK1 MIER3 ZNF160 AHNAK PDLIM5 VSIG2 NLRP6 PGPEP1 SESN3 EEA1 B3GNT2 TSPAN14 PSTPIP2 ZNF12
ZNF654 ZNF264 MYO6 UHMK1 SULF2 SKIL AXL DUSP6 XPOT DGKA XBP1P1 MBNL2 NFYA DKK1 ZNF14 ZNF337 PMEPA1 PFKFB3 REXO2 ADM TFDP2 ARID5B KAT6B ZNF678 ZNF766
RND3 CHD6 ADNP MCM2 CDK6 UBN2 ANXA2 CLK4 EIF5 ZNF507 ZNF92 IL4R PHF3 PGAP1 FNBP1L PKN2 MCL1 TIA1 MXD1 DUSP4 ATRX DPYSL2 SGK1 CEP120 SMAD7
PDCD4 SECISBP2L FN1 ATP2B4 PRKAB2 DCP1B TPM4 CITED2 IKBIP NUFIP2 GNA13 MXI1 ZNF84 ZNF429 ZNF28 RBM39 CCN2 SLC38A1 DDR2 SMC4 KLF3 WEE1 MIDN
